# PTPRA

Organism: Homo sapiens
Source: Enrichr library BioPlex 2017
Set type: proteins that physically interact with the named protein or belong to its complex
Resource: http://bioplex.hms.harvard.edu/

Genes (11):
- LGALS1 (galectin 1)
- ASNSD1 (asparagine synthetase domain containing 1)
- GALNT12 (polypeptide N-acetylgalactosaminyltransferase 12)
- DENND4A (DENN domain containing 4A)
- SP4 (Sp4 transcription factor)
- LGALS8 (galectin 8)
- CYB561 (cytochrome b561)
- PTPRE (protein tyrosine phosphatase receptor type E)
- GRB2 (growth factor receptor bound protein 2)
- TPCN2 (two pore segment channel 2)
- FCN1 (ficolin 1)
